Organism: Drosophila melanogaster
Source: Gene Ontology annotations
Aspect: molecular function
Evidence codes: IBA biological aspect of ancestor

Genes annotated directly (2):
- lovit (loss of visual transmission): enables, IBA
- Slc45-1 (Solute carrier family 45 member 1): enables, IBA

GO term: sucrose:proton symporter activity
Enables the transfer of a solute or solutes from one side of a membrane to the other according to the reaction: sucrose(out) + H+(out) = sucrose(in) + H+(in).
Identifier: GO:0008506
Synonyms: sucrose:hydrogen symporter activity
Parent terms: is a carbohydrate:proton symporter activity; is a sucrose:monoatomic cation symporter activity
